# RNA binding

Organism: Caenorhabditis elegans
Source: Gene Ontology annotations
Aspect: molecular function
Evidence codes: EXP inferred from experiment; IBA biological aspect of ancestor; IDA direct assay; IEA electronic annotation; IMP mutant phenotype; ISS sequence or structural similarity; NAS non-traceable author statement

Binding to an RNA molecule or a portion thereof.

Genes annotated directly (33):
- cacn-1 (Splicing factor Cactin): enables, ISS PMID:20188721
- cdd-1 (Cytidine deaminase): enables, IDA PMID:12071843
- cdd-2 (Cytidine deaminase): enables, IDA PMID:12071843
- cpsf-2 (putative cleavage and polyadenylation specificity factor subunit 2): enables, IEA; IBA; ISS PMID:15790806
- cwc-15 (Spliceosome-associated protein CWC15 homolog): enables, ISS; IBA
- D1037.1 (Protein SON): enables, IBA; IEA
- endu-1 (Endoribonuclease endu-1): enables, ISS
- fbf-2 (Fem-3 mRNA-binding factor 2): enables, EXP PMID:37953271; IEA
- gld-3 (Defective in germ line development protein 3): enables, ISS PMID:12431376
- hrpa-1 (Heterogeneous nuclear ribonucleoprotein A1): enables, IEA; ISS PMID:10747030
- let-858 (Pre-mRNA-splicing factor CWC22 homolog): enables, IEA; ISS; IBA
- lin-41 (Protein lin-41): enables, IMP PMID:28111013
- mep-1 (MOG interacting and ectopic P-granules protein 1): enables, IDA PMID:12088146
- nol-6 (Nucleolar protein 6): enables, ISS PMID:19763173
- npp-10 (Nuclear pore complex protein Nup98): enables, IDA PMID:20335358; IBA
- parn-1 (3'-5' exoribonuclease parn-1): enables, ISS; IBA
- pgl-1 (Guanyl-specific ribonuclease pgl-1): enables, ISS PMID:9741628
- pgl-3 (Guanyl-specific ribonuclease pgl-3): enables, ISS PMID:15238518
- ptb-1 (RRM domain-containing protein): enables, IEA; ISS PMID:10747030
- puf-7 (Pumilio domain-containing protein 7): enables, IEA; ISS PMID:10518502
- rsp-1 (putative splicing factor, arginine/serine-rich 1): enables, NAS PMID:10906451; IEA; ISS PMID:10747030
- rsp-2 (putative splicing factor, arginine/serine-rich 2): enables, NAS PMID:10906451; IEA; ISS PMID:10747030
- rsp-3 (putative splicing factor, arginine/serine-rich 3): enables, NAS PMID:10747030; IEA; ISS PMID:10747030
- rsp-4 (putative splicing factor, arginine/serine-rich 4): enables, NAS PMID:10906451; IEA; ISS PMID:10747030
- rsp-5 (putative splicing factor, arginine/serine-rich 5): enables, NAS PMID:10906451; IEA; ISS PMID:10747030
- rsp-6 (putative splicing factor, arginine/serine-rich 6): enables, NAS PMID:10906451; IEA; ISS PMID:10747030
- rsp-8 (RNA-binding protein;RRM domain-containing protein): enables, IEA; ISS PMID:10747030
- set-1 (Histone-lysine N-methyltransferase set-1;SET domain-containing protein): enables, ISS
- sop-2 (Polycomb protein sop-2;SAM domain-containing protein): enables, IDA PMID:15200961
- sor-1 (Sop-2-related protein 1): enables, IDA PMID:16501168
- sym-2 (RNA-binding protein sym-2;RRM domain-containing protein): enables, IEA; ISS PMID:15579686
- tag-72 (mRNA cap guanine-N(7) methyltransferase): enables, ISS
- Y51H7C.7 (Nuclear nucleic acid-binding protein C1D): enables, IBA; IEA

Genes annotated directly: enables, IEA (238):
C43E11.9, alg-3, wago-1, F44A2.5, alg-2, etr-1, unc-75, K07E8.7, eif-3.C, thum-3, acin-1, Y54E10A.6, swp-1, cyn-13, nsun-1, pap-1, ife-5, cpb-2, uaf-1, pabp-2, fox-1, ZK856.11, cpsf-4, rbm-7, rnp-7,
Y57G11C.36, rnp-3, alg-1, puf-9, akap-1, K04F10.1, nos-3, sago-2, ZK287.7, pab-1, tofu-7, T07F10.3, eif-1.A, sup-46, hrpk-2, gut-2, ncbp-2, eif-3.K, rnp-2, lsm-1, iff-1, dcap-2, tofu-6, ifg-1, sago-1,
pno-1, mina-1, mxt-1, rps-15, nrd-1, imph-1, msi-1, ife-1, rpl-8, pap-3, endu-2, pes-4, pash-1, ncbp-1, dkc-1, spn-4, stau-1, cpf-2, rbm-3.1, asd-1, grld-1, slrp-1, larp-5, gld-1, iff-2,
rbm-17, C48B6.2, exc-7, rnh-2, ife-2, eif-3.D, csr-1, pnpt-1, hrpr-1, popl-4, cpb-3, daz-1, mrpl-24, rnp-6, sqd-1, vgln-1, hrpk-1, T10E9.14, nsun-2, eif-3.B, bcc-1, casc-3, eif-3.G, Y48C3A.20, rnp-9,
hrpc-1, cpb-1, ssb-1, ppw-2, nova-1, nos-1, rbm-3.2, tag-124, rps-18, gtbp-1, yars-2, rps-4, car-1, eif-2D, hrde-1, puf-12, alg-5, snr-6, rbmx-2, F54D1.1, tiar-2, puf-3, R05D3.8, F37D6.3, smg-3,
atx-2, sig-7, ascc-1, fubl-3, rnst-2, rpl-26, nrde-3, eral-1, mask-1, puf-8, puf-6, fubl-1, panl-3, trm-2A, nucl-1, egl-45, wago-5, Y57G11A.5, tiar-1, sgnh-1, ppw-1, krr-1, sap-49, set-2, EEED8.12,
skih-2, pap-2, phm-2, snr-4, hrpl-1, prg-1, mex-3, wago-4, C11D2.7, Y43B11AR.3, nos-2, sup-26, alg-4, prp-9, fbxl-3, rbm-28, rps-3, ife-4, puf-11, adr-1, din-1, Y94H6A.5, rbm-39, mtr-4, melo-1,
dis-3, C02B10.4, eif-2alpha, trm-1, srpa-68, rps-5, T26A8.4, rde-4, adr-2, hpo-31, snr-2, ntl-4, F19G12.3, T14B4.1, pab-2, K07H8.9, Y48A6B.3, uaf-2, prp-8, Y73B6BL.29, rbm-42, rps-2, Y59E9AL.36, Y45F3A.9, B0280.17,
sup-12, B0205.8, rnp-1, cdl-1, R06C1.4, pus-1, D2005.1, sfa-1, wago-10, rnp-4, sftb-6, asd-2, fubl-4, B0024.11, rps-9, rbm-22, natc-3, thum-1, lsm-4, E02D9.1, rnp-5, hrpa-2, ergo-1, drsh-1, mrps-5,
ZC190.4, disl-2, rbm-25, fbf-1, fars-3, fubl-2, lsm-8, rbd-1, rnp-8, EEED8.4, ife-3, puf-5, Y69A2AR.32

Genes annotated directly: enables, IBA (67):
- F40F8.11 (NADAR domain-containing protein)
- larp-1 (La-related protein 1)
- rpl-3 (Large ribosomal subunit protein uL3)
- eif-1 (SUI1 domain-containing protein)
- rpl-11.2 (Large ribosomal subunit protein uL5B)
- tag-151 (Pre-rRNA-processing protein TSR1 homolog)
- tofu-2 (Schlafen-like protein 2)
- xrn-2 (5'-3' exoribonuclease 2 homolog)
- fask-1 (RAP domain-containing protein)
- nxf-2 (Nuclear RNA export factor 2)
- K12H4.3 (Ribosome biogenesis protein BRX1 homolog)
- exos-4.1 (Putative exosome complex component RRP41)
- Y106G6D.5 (Helicase ATP-binding domain-containing protein)
- znfx-1 (NFX1-type zinc finger-containing protein 1 homolog)
- C18A3.3 (putative rRNA-processing protein EBP2 homolog)
- snrp-200 (U5 small nuclear ribonucleoprotein 200 kDa helicase)
- ZK632.11 (uncharacterized protein)
- Y61A9LA.10 (Bms1-type G domain-containing protein)
- C05C10.2 (DNA2/NAM7 helicase-like C-terminal domain-containing protein;putative ATP-dependent helicase C05C10.2)
- H35B03.2 (Ribonuclease P protein subunit p30)
- rpl-11.1 (Large ribosomal subunit protein uL5A)
- T20G5.9 (Partner of Y14 and mago)
- tcab-1 (WD_REPEATS_REGION domain-containing protein)
- ddx-35 (putative ATP-dependent RNA helicase DHX35 homolog)
- F57B10.8 (Activator of basal transcription 1)
- rpl-6 (Large ribosomal subunit protein eL6)
- mog-5 (putative pre-mRNA-splicing factor ATP-dependent RNA helicase mog-5)
- gpch-1 (G patch domain-containing protein 1 homolog)
- xrn-1 (5'-3' exoribonuclease 1)
- eri-7 (Enhanced RNAI (RNA interference))
- rpl-22 (Large ribosomal subunit protein eL22)
- mog-4 (putative pre-mRNA-splicing factor ATP-dependent RNA helicase mog-4)
- mrps-9 (Small ribosomal subunit protein uS9m)
- mog-1 (putative pre-mRNA-splicing factor ATP-dependent RNA helicase mog-1)
- Y53G8AR.9 (C3H1-type domain-containing protein)
- rha-2 (Putative ATP-dependent RNA helicase rha-2)
- ZK632.14 (DNA/RNA-binding protein Alba-like domain-containing protein)
- nog-1 (Nucleolar GTP-binding protein 1)
- hzl-1 (DNA2/NAM7 helicase-like C-terminal domain-containing protein)
- emb-4 (AAA_12 domain-containing protein;DNA2/NAM7 helicase-like C-terminal domain-containing protein;Intron-binding protein aquarius)
- srrt-1 (Serrate RNA effector molecule homolog)
- rpl-13 (Large ribosomal subunit protein eL13)
- rps-16 (Small ribosomal subunit protein uS9)
- wbp-4 (U1-type domain-containing protein)
- sosi-1 (DNA2/NAM7 helicase helicase domain-containing protein)
- Y34D9A.7 (PSP domain-containing protein;PSP proline-rich domain-containing protein)
- hrpu-1 (B30.2/SPRY domain-containing protein)
- rpl-4 (Large ribosomal subunit protein uL4)
- smgl-2 (ATP-dependent RNA helicase DHX34)
- ythc-2 (putative ATP-dependent RNA helicase spindle-E)
- hars-1 (Histidine--tRNA ligase)
- dnj-29 (J domain-containing protein)
- mbl-1 (Muscleblind-like protein)
- prp-40 (Pre-mRNA-processing factor 40 homolog B;WW domain-containing protein ZK1098.1)
- ddx-15 (Pre-mRNA-splicing factor ATP-dependent RNA helicase ddx-15;RNA helicase)
- dars-1 (Aspartate--tRNA ligase, cytoplasmic)
- eif-3.I (Eukaryotic translation initiation factor 3 subunit I;Serine-threonine kinase receptor-associated protein)
- exos-4.2 (Exoribonuclease phosphorolytic domain-containing protein)
- rae-1 (mRNA export factor rae-1)
- gldi-11 (Ribosomal RNA-processing protein 14/surfeit locus protein 6 C-terminal domain-containing protein;SURF6 homolog gldi-11)
- crn-5 (Exosome complex component RRP46 homolog)
- cpsf-3 (Cleavage and polyadenylation specificity factor subunit 3)
- rps-10 (Plectin/eS10 N-terminal domain-containing protein)
- F58B3.4 (NUC153 domain-containing protein)
- rha-1 (ATP-dependent RNA helicase A;RNA helicase)
- E02H1.5 (uncharacterized protein)
- dna-2 (DNA replication ATP-dependent helicase/nuclease DNA2)

Genes annotated directly: enables, IEA; IBA (42):
fust-1 snr-1 fib-1 rsp-7 rbm-34 rpl-7A ZK792.5 rpl-30 snr-5 tdrd-3 exos-2 hrpf-1 F25H8.2 rbm-26 rbm-5 drr-2 cus-2 vig-1 nxf-1 dcr-1 rpl-14 sart-3 nifk-1 hrpf-2 lsm-6
smg-2 exos-3 tdp-1 snr-3 ZK616.1 sap-140 C47B2.9 rpl-7 rop-1 rbm-12 snu-13 rpl-10a nono-1 Y52B11A.10 F49D11.10 rpl-19 C27F2.10

Genes annotated directly: contributes to, IBA | enables, IEA (4):
- lsm-3 (U6 snRNA-associated Sm-like protein LSm3)
- lsm-5 (U6 snRNA-associated Sm-like protein LSm5)
- lsm-7 (U6 snRNA-associated Sm-like protein LSm7)
- snr-7 (putative small nuclear ribonucleoprotein G)

Shown not to apply (1):
- aco-1 (Cytoplasmic aconitate hydratase): enables, IDA PMID:12438312

Further genes annotated to more specific terms (202):
rpl-9, Y116A8C.20, rpl-23, ZK973.1, pos-1, tut-2, F52H3.10, dcap-1, tut-1, thoc-2, K03B4.1, metl-1, mrps-18A, rpl-13A, B0334.18, mps-1, moe-3, secs-1, rpl-35, nola-3, F39B2.3, ddx-19, Y53F4B.39, ZK512.4, lpd-6,
toe-1, Y75B8A.31, Y59E9AR.2, sut-2, rpl-23A.2, T05C7.t1, K07A1.15, rplp-0, T16G12.6, rpl-23A.1, Y17G7B.18, alkb-8, gla-3, xpo-3, angl-1, sars-2, nol-58, sars-1, teg-4, mrps-7, pie-1, pcf-11, F07D3.3, rle-1, sid-1,
W01H2.4, dcs-1, lpd-7, Y54E10A.10, trmt-10A, eif-2beta, Y39E4B.6, byn-1, K08D12.3, ccdc-55, glh-2, trmt-10C.1, iars-1, Y119D3B.12, C08A9.3, popl-5, ifet-1, mrpl-13, luc-7L3, Y24D9B.1, F25G6.8, emg-1, exos-8, sluh-7, laf-1,
oma-1, ZK795.3, luc-7L, DY3.t2, dct-13, clu-1, C35D6.4, R148.t1, ears-2, C30E1.4, nyn-3, let-716, rps-26, F13H8.2, Y51H4A.13, chup-1, F44G4.1, eftu-2, sftb-1, fars-1, F23F12.15, F33D11.10, mrps-6, exos-9, kars-1,
utp-20, crn-3, Y62E10A.24, mrpl-12, mrpl-20, pstk-1, M163.t1, T02H6.1, rege-1, erfa-1, cgh-1, nol-56, rpl-24, rpl-5, mel-46, C34E10.10, hel-1, Y53C12B.1, aly-1, R11H6.5, mog-2, glh-3, rde-1, C31E10.t1, ddx-23,
zfr-1, fars-2, Y71F9AL.1, rde-12, Y82E9BR.18, Y116A8C.19, F08F1.t3, mrpl-18, cfim-1, glh-1, mrps-18.C, oma-2, F53B6.t1, ddx-17, sacy-1, lin-28, exos-7, mex-1, Y54G11A.3, mex-5, Y48C3A.18, snrp-3, suf-1, ccch-5, mex-6,
bop-1, iars-2, smg-4, Y41C4A.9, aly-3, egc-2, nol-53, mrpl-1, prp-4, spt-5, parn-2, let-355, mrpl-44, mars-1, mcrs-1, rpl-12, ccch-1, srpa-72, let-630, trmt-10C.2, F37F2.2, C35D10.12, F37A4.2, sde-2, eol-1,
garr-1, drh-3, vbh-1, cfim-2, eif-4A3, smg-6, sea-2, F18H3.4, Y54E5B.2, eif-2gamma, C49H3.4, F38C2.7, aly-2, prp-39, mma-1, Y60A9.3, edc-3, F21D5.7, mrpl-16, elpc-1, mut-14, ccch-2, rde-8, dus-2, mrpl-11,
Y59E9AR.8, B0205.15

Identifier: GO:0003723
Parent terms: is a nucleic acid binding
Child terms with annotated genes: tRNA binding (29); RNA cap binding (10); G-quadruplex RNA binding (1); double-stranded RNA binding (21); single-stranded RNA binding (53); mRNA binding (193); 7S RNA binding (6); snRNA binding (21); rRNA binding (31); snoRNA binding (17); ribonuclease P RNA binding (3); 21U-RNA binding (1); RNA stem-loop binding (1); pre-mRNA binding (12); regulatory RNA binding (22); telomerase RNA binding (2); primary miRNA binding (2); pre-miRNA binding (1); histone pre-mRNA DCP binding (1)
